UDP-N-acetylglucosamine diphosphorylase activity
Xenopus laevis, Gene Ontology annotations

Catalysis of the reaction: N-acetyl-alpha-D-glucosamine 1-phosphate + UTP = diphosphate + UDP-N-acetyl-alpha-D-glucosamine.

Identifier: GO:0003977
Synonyms: UDP-N-acetylglucosamine pyrophosphorylase activity
Parent terms: is a uridylyltransferase activity
Aspect: molecular function
Evidence codes: IEA electronic annotation

Genes annotated directly (2):
- uap1.L (UDP-N-acetylglucosamine pyrophosphorylase 1 L homeolog): enables, IEA
- uap1.S (UDP-N-acetylglucosamine pyrophosphorylase 1 S homeolog): enables, IEA
